Organism: Caenorhabditis elegans
Source: Alliance of Genome Resources curated wild-type expression

Genes expressed here (2):
- egl-18 (Putative transcription factor egl-18): (Nematoda Life Stage, in situ reporter) PMID:11532911
- elt-6 (Transcription factor elt-6): (Nematoda Life Stage, in situ reporter) PMID:11532911

Structure: ABalapapap
embryonic cell
Identifier: WBbt:0005910
Parent terms: is a embryonic cell
